spliceosomal complex assembly
Candidozyma auris, Gene Ontology annotations

The aggregation, arrangement and bonding together of a spliceosomal complex, a ribonucleoprotein apparatus that catalyzes nuclear mRNA splicing via transesterification reactions.

Identifier: GO:0000245
Parent terms: is a protein-RNA complex assembly; part of mRNA splicing, via spliceosome
Aspect: biological process
Evidence codes: IEA electronic annotation

Genes annotated directly (1):
- B9J08_003080: acts upstream of or within, IEA
